Gene set: DACT1
Species: Homo sapiens
Database: Harmonizome dataset Pathway Commons Protein-Protein Interactions
Description: dishevelled-binding antagonist of beta-catenin 1. The protein encoded by this gene belongs to the dapper family, characterized by the presence of PDZ-binding motif at the C-terminus. It interacts with, and positively regulates dishevelled-mediated signaling pathways during development. Depletion of this mRNA from xenopus embryos resulted in loss of notochord and head structures, and mice lacking this gene died shortly after birth from severe posterior malformations. Alternatively spliced transcript variants have been found for this gene. [provided by RefSeq, Jan 2012] (NCBI Entrez Gene Database, 51339)
Link: http://www.ncbi.nlm.nih.gov/gene/51339
Set type: interacting protein
Association: protein-protein associations from low-throughput or high-throughput protein-protein interaction data
Measurement: association by data aggregation

Genes (415):
ABCA1, ABCA9, ABCB1, ABRA, ACACA, ACACB, ACTC1, ADAMTS20, ADNP, AGK, AGPAT1, AHDC1, AHNAK, AHNAK2, AIFM2, AJAP1, ALPK3, ALYREF, ANLN, AP4B1, APPL1, ARFGAP1, ARG1, ARID4B, ARID5B,
ATG14, ATM, ATP5F1C, ATP5PO, ATP6V1D, AXIN1, BAHCC1, BECN1, BICRA, BPTF, BRD10, BRWD1, BUB1, C4A, C7orf25, CACNA1G, CALCOCO2, CALD1, CAVIN3, CBFB, CBX6, CCM2L, CDC26, CDC42EP1, CDK5RAP2,
CDV3, CENPV, CEP135, CEP170, CEP350, CEP55, CFAP91, CFL1, CHAF1A, CHAF1B, CKAP4, CLEC11A, CLSTN1, CNOT11, CNOT4, CNTN5, CPSF2, CROCC, CSF1, CSMD2, CSNK1A1, CSNK1A1L, CSNK1D, CSNK1E, CSNK1G2,
CSNK1G3, CSNK2B, CTBP1, CTNNB1, CTR9, CYBA, CYP2U1, DCAF12L2, DDX24, DDX47, DDX51, DENND3, DENND6B, DHX58, DIP2B, DIRAS2, DNAH8, DNAJB12, DNMT1, DPM1, DUSP15, DVL2, DYNC1LI1, DYNLRB1, EHHADH,
ELFN1, ELP4, EP400, EPC1, ERBIN, ERCC6L2, ERP44, ESF1, ETV3, ETV6, EXOSC1, FAF2, FAM117B, FANCM, FASTKD1, FERMT3, FLNA, FN1, FOSL2, FOXC2, FRMD6, FRMPD4, FZD1, FZD10, FZD2,
FZD3, FZD4, FZD5, FZD6, FZD7, FZD8, FZD9, FZR1, GABRR1, GEMIN5, GFPT1, GNL3, GPR158, GSK3B, GTF3C4, H1-1, H1-10, H1-2, H1-4, H2AC4, H2AZ1, H2BC14, H2BC3, H3-3A, H3-4,
H4C6, HADHB, HCFC2, HDAC1, HIRA, HK1, HNRNPC, HOXA10, HOXB5, HSD17B4, HSPB1, IGF2BP1, IGF2BP2, IGF2BP3, IL16, IL1B, ILF2, ILF3, IMMT, INSM1, ITGAL, JUN, KALRN, KANK2, KARS1,
KCNG3, KHDRBS1, KIAA0319, KIF12, KIF20B, KLF10, KMT2A, KNL1, KRI1, LAS1L, LBX2, LCN12, LEF1, LGALS1, LGALS7B, LIMS1, LOX, LRP1B, LRP5, LRP6, LTV1, LUZP1, MAGEB10, MAGI1, MAP1A,
MAP3K1, MAP3K5, MAP3K7, MAP7D1, MAST4, MATN4, MAX, MCF2L2, MCM4, MCTP2, MED12L, MFHAS1, MIB1, MIDEAS, MOV10, MRGBP, MRPL14, MRTFA, MTRF1, MUC3A, MUC5AC, MYC, MYO18A, MYO1D, NAIP,
NAV3, NCOR1, NCOR2, NFIL3, NOA1, NOMO2, NPC1L1, NPR1, NPTX2, NRDC, NUCLEOLIN, NUMA1, NUP98, OBSCN, OPHN1, OTUD4, PABPC1, PADI2, PALD1, PCBP2, PDHA2, PDLIM4, PDS5B, PFDN2, PGD,
PHC2, PHF20, PHF6, PIK3C3, PITX2, PKM, PLA2G4A, PLEKHH1, PLOD2, PML, POLG, POLR3A, POP4, PPA2, PPIP5K2, PPP1CC, PPP1R3A, PPP2R3B, PREX2, PRG4, PRKACA, PRKAR1B, PRR11, PRRC2A, PSMA3,
PSMC1, PSMD2, PTBP1, QPCTL, RAB11FIP5, RAD17, RAD50, RAG1, RALGAPA1, RBFA, RBFOX2, RBM10, RBM39, RFX7, RIMS2, RING1, RNF2, RPL26L1, RPP30, RPRD2, RPS16, RPS2, RPS21, RPS27L, RRM1,
RRP1B, RTL9, RUNX1, RUNX2, SACS, SAMD9L, SBNO2, SCML2, SDF4, SDHA, SEC11C, SERPINH1, SETX, SFN, SGO2, SH3GL2, SH3RF1, SHANK2, SHE, SIPA1L3, SLC25A10, SMARCA5, SMC6, SMTN, SMYD4,
SNRPD2, SNRPF, SNX19, SPATA31H1, SQOR, SSB, ST6GALNAC6, SUCLG1, SUCLG2, SYNE1, TAF2, TBL2, TDG, TENM2, TEX2, TK1, TMEM131L, TMPRSS11A, TNFRSF18, TNPO1, TNR, TNS2, TOPAZ1, TPH1, TPP1,
TRABD2A, TRAK1, TRAP1, TRPM1, TRRAP, TUBA4A, TUBB3, TUBB6, TUFM, TXN, UBA1, UBA52, UBE2O, UBTF, ULK2, UQCRFS1, USP10, USP36, USP48, WDFY3, WIPF1, WNT1, WNT10A, WNT10B, WNT11,
WNT16, WNT2, WNT2B, WNT3, WNT3A, WNT4, WNT5A, WNT5B, WNT6, WNT7A, WNT7B, WNT8A, WNT8B, WNT9A, WNT9B, XKRX, XYLT1, YAF2, YBX1, YWHAB, YWHAE, YWHAG, YWHAH, YWHAQ, YWHAZ,
ZBTB18, ZBTB40, ZC3H18, ZC3H7B, ZFHX3, ZMYM4, ZNF106, ZNF33A, ZNF33B, ZNF354B, ZNF541, ZNF586, ZNF703, ZNF740, ZZEF1
